abnormal histone H3-K9 trimethylation at centromere outer repeat during vegetative growth
Schizosaccharomyces pombe, PomBase single-locus phenotype annotations

A cellular process phenotype observed in the vegetative growth phase of the life cycle in which the trimethylation of lysine at position 9 of histone H3 in centromere outer repeat regions is abnormal.

Identifier: FYPO:0000885
Synonyms: abnormal histone H3 K9 trimethylation at centromere outer repeat during vegetative growth; abnormal histone H3-K9 trimethylation at centromere otr during vegetative growth; abnormal histone H3K9 trimethylation at centromere outer repeat during vegetative growth; abnormal histone H3K9me3 at centromere outer repeat during vegetative growth; abnormal histone lysine H3 K9 trimethylation at centromere outer repeat during vegetative growth
Parent terms: is a abnormal histone H3-K9 trimethylation at centromere during vegetative growth
Child terms with annotated genes: decreased histone H3-K9 trimethylation at centromere outer repeat during vegetative growth (12); abolished histone H3-K9 trimethylation at centromere outer repeat during vegetative growth (3)

Genes whose perturbation gives this phenotype (1):
- spt6 (transcription elongation factor Spt6): spt6-1 (partial_amino_acid_deletion, Not assayed or wild type, Chromatin immunoprecipitation experiment) PMID:21844224

Further genes annotated to more specific terms (13):
- clr4 (histone lysine H3-K9 methyltransferase (Suv39) Clr4)
- hrp3 (CHD family chromatin remodeller Hrp3)
- dpb3 (DNA polymerase epsilon Dpb3)
- epe1 (Jmjc domain-containing protein Epe1)
- dcr1 (dicer)
- rpb2 (DNA-directed RNA polymerase II subunit Rpb2)
- mrc1 (claspin)
- ers1 (RNA-silencing factor Ers1)
- mcm2 (MCM DNA helicase complex subunit Mcm2)
- mlo3 (RNA-binding protein Mlo3)
- dpb4 (DNA polymerase epsilon subunit Dpb4)
- hht3 (histone H3 h3.3)
- abo1 (ATPase histone chaperone Abo1)
